Relations of Homo sapiens PSKH1 in curated interaction databases, through Pathway Commons

PSKH1 interacts with AIP (IntAct/BioGRID) [PMID 32707033]; CDC37 (IntAct/BioGRID) [PMID 32707033]; CDC6 (BioGRID/HPRD) [PMID 9889196]; DDX20 (IntAct/BioGRID) [PMID 32707033]; DDX24 (IntAct/BioGRID) [PMID 32707033]; DDX52 (IntAct/BioGRID) [PMID 32707033]; DDX54 (IntAct/BioGRID) [PMID 32707033]; DHX30 (IntAct/BioGRID) [PMID 32707033]; DNAAF10 (IntAct/BioGRID) [PMID 32707033]; EXOSC2 (IntAct/BioGRID) [PMID 32707033]; FKBP4 (IntAct/BioGRID) [PMID 32707033]; FKBP5 (IntAct/BioGRID) [PMID 32707033]; FTL (BioGRID) [PMID 33961781]; GTF3C1 (IntAct/BioGRID) [PMID 32707033]; GTF3C2 (IntAct/BioGRID) [PMID 32707033]; GTPBP4 (IntAct/BioGRID) [PMID 32707033]; HSP90AA1 (IntAct/BioGRID) [PMID 22939624, 32707033]; HSP90AB1 (IntAct/BioGRID) [PMID 22939624, 32707033]; KRI1 (IntAct/BioGRID) [PMID 32707033]; LARP1 (IntAct/BioGRID) [PMID 32707033]; LAS1L (IntAct/BioGRID) [PMID 32707033]; LTV1 (IntAct/BioGRID) [PMID 32707033]; MOGS (IntAct/BioGRID) [PMID 32707033]; MOV10 (IntAct/BioGRID) [PMID 32707033]; MRPL24 (IntAct/BioGRID) [PMID 32707033].
PSKH1 interacts with MRPL41 (IntAct/BioGRID) [PMID 32707033]; MRPS11 (IntAct/BioGRID) [PMID 32707033]; MRPS18B (IntAct/BioGRID) [PMID 32707033]; MRPS22 (IntAct/BioGRID) [PMID 32707033]; MRPS23 (IntAct/BioGRID) [PMID 32707033]; MRPS27 (IntAct/BioGRID) [PMID 32707033]; MRPS31 (IntAct/BioGRID) [PMID 32707033]; MRPS34 (IntAct/BioGRID) [PMID 32707033]; MRPS35 (IntAct/BioGRID) [PMID 32707033]; MRPS5 (IntAct/BioGRID) [PMID 32707033]; NOC3L (IntAct/BioGRID) [PMID 32707033]; NOL9 (IntAct/BioGRID) [PMID 32707033]; NOP53 (IntAct/BioGRID) [PMID 32707033]; NXF1 (BioGRID) [PMID 22658674]; PDCD11 (IntAct/BioGRID) [PMID 32707033]; PIPSL (BioGRID) [PMID 33961781]; PPAN (IntAct/BioGRID) [PMID 32707033]; PTCD3 (IntAct/BioGRID) [PMID 32707033]; PTGES3 (IntAct/BioGRID) [PMID 32707033]; PURA (IntAct/BioGRID) [PMID 32707033]; PWP1 (IntAct/BioGRID) [PMID 32707033]; RDH13 (IntAct/BioGRID) [PMID 21988832]; RPS15 (IntAct/BioGRID) [PMID 32707033]; RPS17 (IntAct/BioGRID) [PMID 32707033]; RRP12 (IntAct/BioGRID) [PMID 32707033].
PSKH1 interacts with RRP1B (IntAct/BioGRID) [PMID 32707033]; RSU1 (IntAct/BioGRID) [PMID 32707033]; SCML1 (IntAct/BioGRID) [PMID 32707033]; SNTA1 (BioGRID) [PMID 15123239]; TSR1 (IntAct/BioGRID) [PMID 32707033]; UBR4 (IntAct/BioGRID) [PMID 32707033]; UBR5 (IntAct/BioGRID) [PMID 32707033]; UNC119 (IntAct/BioGRID) [PMID 28514442, 33961781]; XRN2 (IntAct/BioGRID) [PMID 32707033]; YTHDC2 (IntAct/BioGRID) [PMID 32707033].